# angiogenic sprout fusion

Organism: Danio rerio
Source: Gene Ontology annotations
Aspect: biological process
Evidence codes: IMP mutant phenotype

The connection of an angiogenic sprout to another vessel or sprout during the formation of vascular networks by sprouting angiogenesis.

Genes annotated directly (1):
- cdh5 (cadherin 5): acts upstream of or within, IMP PMID:28264837

Further genes annotated to more specific terms (1):
esama

Identifier: GO:0120077
Synonyms: blood vessel anastomosis
Parent terms: is a anatomical structure formation involved in morphogenesis; part of sprouting angiogenesis
Child terms with annotated genes: cell adhesion involved in sprouting angiogenesis (2)
